Organism: Xenopus laevis
Source: Gene Ontology annotations
Aspect: cellular component
Evidence codes: IEA electronic annotation

Genes annotated directly (3):
- utp4.S (UTP4 small subunit processome component S homeolog): part of, IEA
- utp4.L (UTP4 small subunit processome component L homeolog): part of, IEA
- slx9.L (SLX9 ribosome biogenesis factor L homeolog): part of, IEA

Further genes annotated to more specific terms (5):
- bop1.L (BOP1 ribosomal biogenesis factor L homeolog)
- bop1.S (BOP1 ribosomal biogenesis factor S homeolog)
- imp4.S (IMP4, U3 small nucleolar ribonucleoprotein S homeolog)
- mphosph10.L (M-phase phosphoprotein 10 (U3 small nucleolar ribonucleoprotein) L homeolog)
- pes1.S (pescadillo ribosomal biogenesis factor 1 S homeolog)

GO term: 90S preribosome
A large ribonucleoprotein complex considered to be the earliest preribosomal complex. In S. cerevisiae, it has a size of 90S and consists of the 35S pre-rRNA, early-associating ribosomal proteins most of which are part of the small ribosomal subunit, the U3 snoRNA and associated proteins.
Identifier: GO:0030686
Parent terms: is a preribosome
Child terms with annotated genes: Mpp10 complex (2); PeBoW complex (3)
